Organism: Homo sapiens
Source: Alliance of Genome Resources disease annotations
Evidence codes: IAGP association of genotype and phenotype

Associated genes (1):
- KRT14 (keratin 14): implicated, IAGP

Disease: generalized intermediate epidermolysis bullosa simplex 1B
An epidermolysis bullosa simplex that is characterized by widespread blisters that appear at birth or in early infancy and has material basis in heterozygous mutation in the KRT14 gene on chromosome 17q21.
Identifier: DOID:0080511
Synonyms: EBS1B; epidermolysis bullosa simplex generalized type; Epidermolysis Bullosa Simplex, Kobner; Epidermolysis Bullosa Simplex, Koebner Type; epidermolysis bullosa simplex Koebner type; generalized EBS
Parent terms: is a autosomal dominant disease; is a epidermolysis bullosa simplex
